Organism: Homo sapiens
Source: Enrichr library Epigenomics Roadmap HM ChIP-seq
Set type: genes marked by a histone modification in a cell type, from ChIP-seq
Resource: http://www.roadmapepigenomics.org/

Genes (187):
ABCC9, ACD, ALG2, ALKBH4, ANKMY1, ANKRD13D, ANKZF1, AP2M1, AP4B1, ARL6IP1, ARMC5, ARPC1B, ATG16L2, ATG9A, AZI2, BBS1, BCL9L, BTBD19, BTF3L4, C1RL, CAPN10, CAPN3, CBX3, CCDC85B, CDC26,
CDC42BPB, CDC42SE1, CDCA3, CDCA5, CDK5RAP1, CENPO, CEP170, CEP44, CES2, CHMP1A, COQ4, CXCL1, CXCL2, CXCL3, CXCL5, CXCL6, CYB561D1, DDX21, DENND4B, DNAJB9, DNAJC17, DNASE1L2, DND1, DYRK1B, ECM1,
EIF2B1, FAM120A, FBXL5, FBXL6, FBXO8, FBXW7, GALNT4, GANC, GCC1, GNPTG, GORASP1, GP1BB, GPAA1, GRPEL2, GTF2H3, HCFC1R1, HNRNPA2B1, HOXA4, HOXB5, ID1, IFT172, IRAK4, IRF1, JMJD8, JUN,
KCMF1, KCNJ14, KIF4A, KIF4B, LENG8, LRWD1, MAF1, MAMDC4, MAPKAPK5, MIER1, MIR101-2, MIR128-1, MIR135A1, MIR140, MIR186, MIR214, MIR26B, MIR302A, MIR302B, MIR302C, MIR302D, MIR30E, MIR328, MIR331, MIR339,
MIR367, MIR424, MIR491, MIR503, MIR671, MIRLET7A2, MLLT11, MPDU1, MRI1, MRPL43, MRPL46, MRPS11, MT1X, MT2A, MTA2, MXRA7, NAT10, NECAB3, NEURL2, NIT1, NKIRAS1, NLGN2, NRF1, PARD6A, PCCA,
PDZD11, PFDN2, PIK3C2A, POC1B-GALNT4, PPHLN1, PPP1R8, PRDX5, PRKD3, PRPF4, PSENEN, PSPC1, PTMA, PTRHD1, PUS7L, RAB33B, RALY, RDH14, REXO1, RGS2, RPL23A, RUSC1, SEC61B, SETD2, SF3B4, SFXN5,
SH3BGRL3, SHARPIN, SLC13A4, SNAI2, SNORA64, SNORD32A, SNORD33, SNORD34, STBD1, TAS2R4, THOC6, TMEM147, TMEM69, TMEM87A, TMSB4X, TRAK1, TRIM65, TRUB2, U2AF1L4, UBL4A, UBL5, USP21, USP5, VAMP5, VEZF1,
VPS13B, VPS16, WDR3, WDR83OS, WTAP, ZCRB1, ZFPL1, ZFYVE19, ZNF213, ZNF35, ZNF526, ZSCAN22

Set: H3K36me3 Muscle Satellite Cultured Cells
